Relations of Homo sapiens C19orf18 in curated interaction databases, through Pathway Commons

C19orf18 interacts with APP (BioGRID) [PMID 21832049]; ARL6IP1 (IntAct/BioGRID) [PMID 32296183]; BMPR1A (BioGRID) [PMID 33961781]; CD320 (BioGRID) [PMID 33961781]; FGFR2 (BioGRID) [PMID 33961781]; IER3IP1 (IntAct/BioGRID) [PMID 32296183]; MFAP3 (BioGRID) [PMID 33961781]; MFSD6 (IntAct/BioGRID) [PMID 32296183]; NDFIP1 (BioGRID) [PMID 33961781]; STX10 (BioGRID) [PMID 33961781]; STX6 (BioGRID) [PMID 33961781].